Organism: Escherichia coli K-12
Source: Gene Ontology annotations
Aspect: molecular function
Evidence codes: EXP inferred from experiment; IBA biological aspect of ancestor; IDA direct assay; IEA electronic annotation

Genes annotated directly (1):
- aroC: enables, EXP PMID:10956653; EXP PMID:11034781; EXP PMID:7848266; EXP PMID:7978236; 3 more

GO term: chorismate synthase activity
Catalysis of the reaction: 5-O-(1-carboxyvinyl)-3-phosphoshikimate = chorismate + phosphate.
Identifier: GO:0004107
Parent terms: is a carbon-oxygen lyase activity, acting on phosphates
